MSX1 (Homo sapiens): relations recorded in curated interaction databases

MSX1 interacts with CREBBP (BioGRID/HPRD) [PMID 10215616]; DLX2 (BioGRID) [PMID 9111364]; DLX5 (BioGRID) [PMID 9111364]; GMNN (IntAct) [PMID 22615398]; HOXC8 (BioGRID) [PMID 9111364]; ING4 (IntAct/BioGRID) [PMID 21988832]; LHX2 (BioGRID/HPRD) [PMID 9697309]; MED19 (IntAct/BioGRID) [PMID 21988832]; MSX2 (BioGRID/HPRD) [PMID 9111364]; NMNAT1 (IntAct/BioGRID) [PMID 21988832]; PAX3 (BioGRID/HPRD) [PMID 10529415]; PAX9 (HPRD) [PMID 16651263]; PIAS1 (HPRD) [PMID 16600910]; POU2F1 (HPRD) [PMID 16002402]; PTBP3 (IntAct) [PMID 22575643]; RBPMS (IntAct/BioGRID) [PMID 32296183]; RGS7 (HPRD) [PMID 10862767]; SP1 (BioGRID/HPRD) [PMID 10215616]; SUMO1 (HPRD) [PMID 16678795]; SUMO2 (HPRD) [PMID 16600910]; TAF1 (HPRD) [PMID 8700832]; TBP (BioGRID/HPRD) [PMID 8700832, 9111364, 10215616]; TLE1 (HPRD) [PMID 16002402]; TLE2 (IntAct/BioGRID) [PMID 20211142]; TLE4 (HPRD) [PMID 16002402].
MSX1 interacts with TLE5 (HPRD) [PMID 16002402]; TP53 (BIND/HPRD) [PMID 15705871]; USP11 (BioGRID) [PMID 35055037]; USP49 (BioGRID) [PMID 35273362].
MSX1 is in a complex with PAX9 (CORUM) [PMID 15721141].